Phenotype: decreased prostate gland ventral lobe weight
Species: Mus musculus
Database: Mouse Genome Informatics, Mammalian Phenotype annotations of single-gene genotypes
Description: reduction in the average weight of the rodent prostate lobe that is located below the ventral aspect of the bladder neck
Identifier: MP:0031362
Synonyms: decreased ventral prostate lobe weight; decreased VP weight; reduced prostate gland ventral lobe weight; reduced ventral prostate lobe weight; reduced VP weight
Parent terms: is a small prostate gland ventral lobe; is a abnormal prostate gland weight

Genes whose perturbation gives this phenotype (6):
- Ar (androgen receptor): Ar<tm1Fcl>/Y PMID:17360365
- Ghr (growth hormone receptor): Ghr<tm1Jjk>/Ghr<tm1Jjk> PMID:10067829
- Plag1 (pleiomorphic adenoma gene 1): Plag1<tm1Wjmv>/Plag1<tm1Wjmv> PMID:15606491
- Hsd17b3 (hydroxysteroid (17-beta) dehydrogenase 3): Hsd17b3<tm1.2Mpo>/Hsd17b3<tm1.2Mpo> PMID:32190925
- Nog (noggin): Nog<tm1Amc>/Nog<+> PMID:18028901
- Prl (prolactin): Prl<tm1Hmn>/Prl<tm1Hmn> PMID:9724019
